Newbury agent 1: curated Gene Ontology annotations
Source: UniProt-GOA
Evidence codes: ISS sequence or structural similarity

ribonucleoside triphosphate phosphatase activity (molecular function, GO:0017111)
- ORF1 (Genome polyprotein): enables, ISS
